Gene list: KMT2A
Species: Homo sapiens
Database: Harmonizome dataset NURSA Protein-Protein Interactions
Description: lysine (K)-specific methyltransferase 2A. This gene encodes a transcriptional coactivator that plays an essential role in regulating gene expression during early development and hematopoiesis. The encoded protein contains multiple conserved functional domains. One of these domains, the SET domain, is responsible for its histone H3 lysine 4 (H3K4) methyltransferase activity which mediates chromatin modifications associated with epigenetic transcriptional activation. This protein is processed by the enzyme Taspase 1 into two fragments, MLL-C and MLL-N. These fragments reassociate and further assemble into different multiprotein complexes that regulate the transcription of specific target genes, including many of the HOX genes. Multiple chromosomal translocations involving this gene are the cause of certain acute lymphoid leukemias and acute myeloid leukemias. Alternate splicing results in multiple transcript variants.[provided by RefSeq, Oct 2010] (NCBI Entrez Gene Database, 4297)
Link: http://www.ncbi.nlm.nih.gov/gene/4297
Set type: interacting protein
Association: protein-protein associations by co-occurrence of proteins in complexes recovered using IP-MS
Measurement: protein complex by immuno-precipitation followed by mass spectrometry

Genes (6):
ASH2L, MEN1, RBBP5, EDC4, DCP1A, LAMA2
